Organism: Homo sapiens
Source: DGIdb

Targets (12):
- ANO1 (anoctamin 1): blocker; GuideToPharmacology
- BAZ2B (bromodomain adjacent to zinc finger domain 2B): DTC
- CLCN1 (chloride voltage-gated channel 1): blocker; GuideToPharmacology
- CLCNKA (chloride voltage-gated channel Ka): activator, blocker; GuideToPharmacology, TEND
- CLCNKB (chloride voltage-gated channel Kb): activator; GuideToPharmacology
- CYP1A2 (cytochrome P450 family 1 subfamily A member 2): DTC
- GPR35 (G protein-coupled receptor 35): DTC
- KCNQ1 (potassium voltage-gated channel subfamily Q member 1): activator; GuideToPharmacology
- KCNT2 (potassium sodium-activated channel subfamily T member 2): activator; GuideToPharmacology
- PLA2G1B (phospholipase A2 group IB): TdgClinicalTrial
- PLA2G6 (phospholipase A2 group VI): TEND
- PTGS2 (prostaglandin-endoperoxide synthase 2): TTD, TdgClinicalTrial

Compound: NIFLUMIC ACID
